ZFP37 (ZFP37 zinc finger protein)
Homo sapiens, ChEA3 tissue library, adipose

Content: genes co-expressed with the factor in samples of this tissue

Co-expressed genes (300):
MTCL3, HSF2BP, CANX, NAE1, ARPC4-TTLL3, DHX40P1, ZSCAN20, FIP1L1, CFAP20DC, AC002985.3, YWHABP2, VASP, NT5C3AP1, RASAL1, KRT17P5, RP5-874C20.8, MAEL, RPL28, RP11-169K16.8, ZBTB49, PYDC1, RP3-369A17.6, MSANTD3-TMEFF1, CTD-2026G22.1, WFDC9,
C6orf118, DRP2, SPEM1, MPO, RNF183, INMT-MINDY4, CTD-2583A14.10, MIER1, TCN1, GAL3ST1, EPX, CATSPER3, MROH2B, CCDC62, GMDS, ZNF222, RBM11, ZNF622, CHURC1-FNTB, APOBEC3H, RP11-1365D11.1, PMF1-BGLAP, PIWIL4, AC068533.7, YBX3,
GYPA, KDM1B, AP3B1, LYLDT1, ZFP69, TOR1AIP1, PRRG2, CPSF4L, ZNF221, ZIM2, INTS8, CCDC47, LY75-CD302, RBAK-RBAKDN, TRPC3, PTPN5, MAT2B, RIBC1, TSKS, C8G, AQP7P3, CEACAM5, S100A6, ADM, LIN9,
FUBP3, NLRP6, VWA2, RPS16, PLEKHA4, SDCBP, TMIGD3, PPIB, NAP1L1, ADAMDEC1, SAAL1, RTN2, GABRD, LRRC56, AC002310.11, TBATA, ELL3, OIP5, CFAP65, TRAIP, EIF1, ZNF670, SH2D2A, FKBP7, DNAJC6,
AC074141.1, LIPT2, ZNF569, FCN3, AIRE, GFRA3, CXCL13, ZFP1, ART5, SYS1-DBNDD2, SMIM5, TMEM59, CCDC136, SLC35D2, APOC3, ARHGEF19, LRRC23, IFT74, CDKN3, ZHX1-C8orf76, LRRFIP2, SLC8A3, CHD4, ZNF143, ZNF227,
CFAP61, ZNF852, TLE6, CCNB1IP1, ZNF846, SLC25A32, ETV7, RALBP1, HAUS8, VRK1, PARN, TDRD1, LYPD3, GPRASP3, ABLIM2, CD177, MTM1, SKOR1, AC008074.1, SLC16A4, ALDH3A1, RSPO2, INTS14, CCDC15, ZNF223,
B3GALNT1, GEM, SH2D4B, SLF1, SLC12A2, SLC4A1AP, ABRAXAS1, PRPF4, ZNF530, KIF5A, MPP2, SPAG4, EVC2, TERF2, RAP1A, ZNF461, RHOA, SMAGP, THRAP3, LRIF1, SNRPD2, PKIG, CFAP57, SRPK1, CCDC163,
MYH9, ZNF346, CATSPER2P1, WWTR1, NAA50, WNK3, CCNP, UBLCP1, GORASP2, S100A2, MTMR14, TG, WIPI1, KRABD1, GTF3C6, IGLV8-61, TOP1MT, TNNT3, ZNF420, MAPKAPK2, MAP4K4, ZFP82, USP39, PES1, SSRP1,
SMARCA5, PCSK4, TMEM39B, RHOC, RNF112, CEP70, MDH1B, ZNF30, AK7, SWSAP1, CBFB, CSNK1G3, LOC102724594, DHRS13, CNOT10, NSMCE2, MPHOSPH6, LENG1, DLGAP3, ZNF502, C5orf34, HAGHL, COP1, WDR47, PSME1,
KIF3C, NYAP1, MAP9, SPA17, EBF4, P2RY2, CDC7, TCEAL9, NSMCE1, FSAF1, ZMAT2, TMEM40, PRRG1, IFT80, ZNF764, ZNF833P, TTLL11, RAB23, IPMK, PRPH, REEP3, HYLS1, CABYR, SHF, IMPACT,
BATF, PCGF2, TWSG1, SUGCT, LXN, FHL3, PMS1, PSORS1C1, SHLD1, LAMC3, DNAAF11, SPAST, NRAP, TSLIG2, PSMC3IP, JPH1, ASB9, MORN1, SPMIP6, ELFN1, ZNF146, BBS7, RP11-578F21.6, THOC6, DCPS,
MACO1, ZNF45, ANKRD13A, FXYD6-FXYD2, PHF20, DCAF6, PRDM8, ALKBH8, GPR161, ARMCX1, ZNF823, CDK20, TRAF3IP2, EXT2, FAM161A, ZNF567, PRIMPOL, JAM3, RP11-762I7.5, UMAD1, TRIQK, ZSWIM5, TCFL5, PAPOLG, ABC12-47964100C23.1
